Influenza A virus (A/Nymc X-163(Nymc X-157-St. Petersburg/8/2006)(H1N1)): curated Gene Ontology annotations
Source: UniProt-GOA
Evidence codes: ISS sequence or structural similarity

symbiont-mediated suppression of host cytoplasmic pattern recognition receptor signaling pathway via inhibition of MAVS activity (biological process, GO:0039545)
- PB1 (Protein PB1-F2): involved in, ISS

host cell cytoplasm (cellular component, GO:0030430)
- PA (Protein PA-X): located in, ISS

host cell nucleus (cellular component, GO:0042025)
- PA: located in, ISS
